Organism: Homo sapiens
Source: Rat Genome Database disease ontology annotations
Evidence codes: EXP inferred from experiment; IAGP association of genotype and phenotype

Genes annotated directly (3):
- IDH1 (isocitrate dehydrogenase (NADP(+)) 1): IAGP from ClinVar PMID:25741868
- SCN1A-AS1 (SCN1A and SCN9A antisense RNA 1): IAGP from ClinVar; IAGP from ClinVar PMID:21094958
- SCN9A (sodium voltage-gated channel alpha subunit 9): EXP from CTD PMID:17145499; IAGP from ClinVar; IAGP from OMIM; 3 more

Disease: paroxysmal extreme pain disorder
An autonomic nervous system disease characterized by onset in the neonatal period or infancy of paroxysms of rectal, ocular, or submandibular pain with flushing that has material basis in heterozygous mutation in the SCN9A gene on chromosome 2q24.3.
Identifier: DOID:0111537
Synonyms: familial rectal pain; PEPD; PEXPD; submandibular, ocular, and rectal pain with flushing
Parent terms: is a autosomal dominant disease; is a autonomic nervous system disease; is a Pain
